Organism: Mus musculus
Source: Enrichr library Tabula Muris
Set type: marker genes of a cell type
Resource: https://tabula-muris.ds.czbiohub.org/

Genes (88):
Agrn Antxr1 Apoe Bcam Calm2 Casp6 Cav1 Ccdc3 Ccnd2 Ccni Cdh13 Celsr1 Col17a1 Crip1 Cspg4 Ctnnal1 Dcn Dkk3 Dst Ehd2 Emb Fth1 Gas1 Gpc3 Hmgb1
Hmgn2 Ifitm3 Igfbp2 Igfbp3 Igfbp7 Itga3 Itga6 Itgb1 Itgb4 Jag2 Kcnh1 Krt15 Krt5 Lama3 Lama5 Lamb3 Lamc2 Ltbp1 Ltbp4 Matn2 Morf4l1 Moxd1 Mthfd1 Myadm Nedd9
Nfib Oat Paics Pappa Pdlim1 Plec Pltp Ppic Ppp2r2c Procr Ptn Ptprs Rbbp8 Rnf141 Rps6ka1 S100a10 S100a6 Scmh1 Sema3c Serpinh1 Sh3bgrl Slc12a2 Slc12a4 Slc6a6 Snai2
Sod1 Sox4 Spred2 Stmn1 Tgif1 Tln1 Tmsb4x Tpm1 Tspan3 Tspo Ugdh Wfdc2 Wnt10a

Gene set: Basal Cell Of Epidermis Tongue CL:0002187
